Disease: developmental and epileptic encephalopathy 12
Species: Homo sapiens
Database: Rat Genome Database disease ontology annotations
Description: A developmental and epileptic encephalopathy characterized by onset of refractory seizures in the first year of life with normal to mild developmental delay before onset of seizures but developmental regression and stagnation after seizure onset that has material basis in homozygous or compound heterozygous mutation in the PLCB1 gene on chromosome 20p12.3.
Identifier: DOID:0080459
Synonyms: DEE12; early infantile epileptic encephalopathy 12; EIEE12; PLCB1-related disorder
Parent terms: is a early infantile epileptic encephalopathy; is a autosomal recessive disease; is a developmental and epileptic encephalopathy
Evidence codes: IAGP association of genotype and phenotype

Genes annotated directly (3):
- PNKP (polynucleotide kinase 3'-phosphatase): IAGP from ClinVar PMID:10446192; IAGP from ClinVar PMID:15749016; IAGP from ClinVar PMID:16199547; 8 more
- SCN2A (sodium voltage-gated channel alpha subunit 2): IAGP from ClinVar PMID:25741868
- PLCB1 (phospholipase C beta 1): IAGP from ClinVar; IAGP from OMIM; IAGP from ClinVar PMID:16199547; 6 more
